dynein intermediate chain binding
Candidozyma auris, Gene Ontology annotations

Binding to an intermediate chain of the dynein complex.

Identifier: GO:0045505
Parent terms: is a protein binding
Aspect: molecular function
Evidence codes: IEA electronic annotation

Genes annotated directly (1):
- B9J08_000092: enables, IEA
